CT47A6 (Homo sapiens): relations recorded in curated interaction databases

CT47A6 interacts with CSAG2 (IntAct) [PMID 32761762]; CSAG3 (IntAct) [PMID 32761762].